Organism: Homo sapiens
Source: Harmonizome dataset CCLE Cell Line Gene Mutation Profiles
Set type: cell line
Association: gene-cell line associations by mutation of gene in cell line
Measurement: gene mutation by hybrid capture sequencing

Genes (86):
ADAM17, ADAM28, ADGRB3, ATM, AURKC, BCR, BID, CARD10, CCR5, CEP43, CHD1, CHL1, CLTCL1, CNTN5, COQ8A, CRYBG1, CXCL12, CYP24A1, DAXX, DDR2, DNAH8, DST, DVL1, DYRK1A, EDN1,
EIF2B5, EPHA6, EPHB3, ERG, ETV1, EXT1, FES, FGFR3, FLI1, FMN2, FN1, GRIA3, GUCY2C, HIF1A, HNF1A, ILK, ITPR2, KAT6B, KRAS, LETM2, MAML3, MAP3K1, MAP3K14, MAPK14, MAPKAPK3,
MAPKBP1, MARK1, MECOM, MIEN1, MSH3, NCAM1, NEK3, NPM1, NPR1, NR1H2, NTRK1, NUP214, OBSCN, PAX3, PDIK1L, PIK3C2G, PIKFYVE, PKHD1, PRKCA, PRKDC, RECQL4, RPS6, RPS6KA5, RPS6KB1, SETDB1,
SSX1, STK31, TEC, TLK1, TLR9, TRIM33, TRPS1, TSC2, UBR5, VEGFC, ZNF384

Gene set: PANC0327
